# Hip Dislocation, Congenital

Organism: Homo sapiens
Source: Enrichr library DisGeNET
Set type: genes associated with a disease
Resource: https://www.disgenet.org

Genes (84):
HOXC@ FLNA MKKS TGFB1 CCDC8 ALDH18A1 SNRPB FHL1 ATP6V1A PLK4 COL9A3 WDR19 WNT7A INPP5K OFD1 IL6 ASPN PIGY ZNF469 VDR PORCN PPP2R5D GMNN ATRIP ATR
VIPAS39 PIEZO2 MMP13 AP3B1 SH3PXD2B LONP1 UFSP2 PAPPA2 KDM6A SHPK ATP6V0A2 ADAMTS2 PCNT NIN RBBP8 TBX4 ATP2B4 UMPS KAT6B CCN6 RYR1 CHRM3 TBX15 DHODH HNRNPK
KMT2D PYCR1 HSPG2 SLC26A2 GDF5 SIL1 COL9A1 CEP152 CX3CR1 MATN3 COL2A1 KANSL1 MAP3K7 COMP VPS33B ATAD3A IARS2 SCIN ATP6V1E1 UQCC1 TRAIP TRPV4 TRAPPC11 KIF22 CENPE
SIX1 EYA1 COL9A2 THRA HOXB9 IRX5 COL1A1 ARSB CPAP
